# nuclear outer membrane

Organism: Homo sapiens
Source: Harmonizome dataset COMPARTMENTS Curated Protein Localization Evidence Scores
Set type: cellular component
Association: protein-cellular component associations by integrating evidence from manual literature curation
Measurement: association by literature curation

The outer, i.e. cytoplasm-facing, lipid bilayer of the nuclear envelope; continuous with the endoplasmic reticulum of the cell and sometimes studded with ribosomes. (Gene Ontology, GO_0005640)

Genes (16):
- EMD (emerin)
- DHCR7 (7-dehydrocholesterol reductase)
- SIGMAR1 (sigma receptor chaperone 1)
- PSEN1 (presenilin 1)
- LTC4S (leukotriene C4 synthase)
- LRPPRC (leucine rich pentatricopeptide repeat containing)
- GHRHR (growth hormone releasing hormone receptor)
- RAE1 (ribonucleic acid export 1)
- GUCY2F (guanylate cyclase 2F, retinal)
- GUCY2D (guanylate cyclase 2D, retinal)
- SYNE4 (spectrin repeat containing nuclear envelope family member 4)
- RETSAT (retinol saturase)
- ITPR3 (inositol 1,4,5-trisphosphate receptor type 3)
- SNCA (synuclein alpha)
- SYNE3 (spectrin repeat containing nuclear envelope family member 3)
- NUCB2 (nucleobindin 2)
